# monocarboxylic acid metabolic process

Organism: Homo sapiens
Source: Harmonizome dataset GO Biological Process Annotations 2023
Set type: biological process
Association: gene-biological process associations from curated gene annotations
Measurement: association by literature curation

The chemical reactions and pathways involving monocarboxylic acids, any organic acid containing one carboxyl (COOH) group or anion (COO-). (Gene Ontology, GO_0032787)

Genes (98):
AASDH, AASDHPPT, ABAT, ABCB11, ACAA1, ACADSB, ACBD4, ACBD5, ACBD7, ACOT1, ACOT11, ACOT2, ACOT4, ACOT6, ACSBG2, ACSF2, ACSF3, ACSL3, ACSL4, ACSM1, AGXT, AKR1C1, ALKBH7, AMACR, ANGPTL3,
AOAH, BAAT, BTD, CD36, CPT1A, CPT1B, CPT1C, CROT, CYP1A1, CYP1A2, CYP2C9, CYP2J2, CYP4A11, CYP4B1, CYP4F11, CYP4F12, DECR2, DSE, DSEL, ECHDC3, FA2H, FASN, GAMT, GATM, GBA2,
GGT1, GGT5, GLYAT, GNPAT, GPAM, GPAT2, GRHPR, HACL1, HLCS, HOGA1, HSD17B10, HYI, IGF1, KRT17, KYNU, LCP1, LDHA, LDHAL6A, LDHAL6B, LDHB, LDHC, MCCC1, ME1, ME2, ME3,
MECR, MGAT4A, MSMO1, NAAA, NPC1, PANK2, PCCA, PCCB, PDHA2, PER2, PNPLA8, SCP2, SGPL1, SLC27A4, SLC6A8, THEM4, TSPO, UGT1A8, UGT2A1, UGT2A2, VDAC1, VNN1, VNN2

Link: http://amigo.geneontology.org/amigo/term/GO_0032787
